Organism: Saccharomyces cerevisiae S288C
Source: Alliance of Genome Resources disease annotations
Evidence codes: IEA electronic annotation

Associated genes (1):
- SIF2 (Sif2p): implicated via orthology, IEA based on TBL1XR1 (Hsa)

Disease: autosomal dominant intellectual developmental disorder 41
An autosomal dominant intellectual developmental disorder that has material basis in an autosomal dominant mutation of the TBL1XR1 gene on chromosome 3q26.32.
Identifier: DOID:0070071
Synonyms: autosomal dominant mental retardation 41; autosomal dominant non-syndromic intellectual disability 41; INTELLECTUAL DISABILITY, AUTOSOMAL DOMINANT 41; MRD41
Parent terms: is a autosomal dominant intellectual developmental disorder
